Organism: Mus musculus
Source: miEAA, miRTarBase mature

microRNAs (10):
mmu-miR-15a-5p mmu-miR-19b-3p mmu-miR-340-5p mmu-miR-342-3p mmu-miR-344d-3p mmu-miR-344e-3p mmu-miR-34b-5p mmu-miR-377-3p mmu-miR-410-3p mmu-miR-466l-3p

microRNA set: Igfbp3
